Smooth Muscle Cell Differentiation
Homo sapiens, miEAA, TAM Function precursor

microRNAs (3):
- hsa-mir-21
- hsa-mir-143
- hsa-mir-145
